# LINC00870

Organism: Homo sapiens
Source: Enrichr library lncHUB lncRNA Co-Expression
Set type: genes whose expression correlates most with the named gene across public RNA-seq samples
Resource: https://amp.pharm.mssm.edu/lnchub/

Genes (100):
HPX, MTHFS, TF, TFR2, APOB, ACOT12, A1CF, CPN2, ABCB4, PXMP2, AMBP, PLG, ABCG5, DAO, SARDH, CHST13, ITIH3, MAT1A, HAO1, RIDA, SLC27A5, APOH, ACOX2, C8B, PKLR,
F10, ITIH1, FTCD, PECR, GCKR, ITIH4, ARID3C, INHBC, SERPIND1, GLYCTK, F2, ABCG8, F13B, MLXIPL, F11, SLC25A20, PIPOX, SERPINC1, HCN3, NR1H4, SLC2A2, SERPINA4, UPB1, RDH16, SLC22A25,
SERPINF2, DPYS, SPRYD4, NR1I3, HGD, ANGPTL3, ASGR1, F7, CYP8B1, RTP3, SLC17A2, PROZ, MASP2, ACBD4, APOM, C8A, SMLR1, PLGLB1, F12, ST20-MTHFS, APOC3, GBP7, AGXT, HAAO, SLC10A1,
HJV, KHK, SLC38A3, EHHADH, CPB2, PLA2G12B, MST1, ARG1, SERPINA10, ALB, UGT2B10, RBP4, KNG1, PROC, A1BG, PCK2, ANG, KLKB1, SLC22A7, ABCC6, PON1, F9, PLGLB2, SLC38A4, PAQR9
